Disease: Charcot-Marie-Tooth disease type 2B5
Species: Homo sapiens
Database: Orphanet rare diseases and associated genes
Description: A rare axonal hereditary motor and sensory neuropathy characterized by infantile onset of slowly progressive distal motor weakness and atrophy (more severe in legs and moderate in arms) with mildly delayed motor development, hypotonia, and distal sensory impairment of all sensory modalities.
Identifier: ORPHA:228374
Parent terms: is a Autosomal recessive axonal hereditary motor and sensory neuropathy

Associated genes (1):
- NEFL (neurofilament light chain): disease-causing germline mutation(s), PMID:20039262
